Organism: Homo sapiens
Source: GenCC gene-disease validity submissions

Genes (1):
- ATL3 (atlastin GTPase 3): moderate (autosomal dominant, Ambry Genetics); moderate (autosomal dominant, ClinGen) PMID:18270207 PMID:24459106; strong (autosomal dominant, Labcorp Genetics (formerly Invitae)) PMID:24459106 PMID:24736309; strong (autosomal dominant, PanelApp Australia) PMID:24459106 PMID:24736309

Disease: neuropathy, hereditary sensory, type 1F
Identifier: MONDO:0014286
